optic cup
Homo sapiens, Harmonizome dataset TISSUES Text-mining Tissue Protein Expression Evidence Scores

The optic vesicle after invaginating to form a 2-layered cup from which the retina and pigmented layer of the eye will develop. (BRENDA Tissue and Enzyme Source Ontology, BTO_0005351)

Set type: tissue
Association: protein-tissue associations from automated text-mining of biomedical literature
Measurement: association by text-mining

Genes (194):
VAX2, RHO, PAX6, TBX5, RBP3, PAX2, LHX2, MITF, VAX1, AANAT, MAB21L2, RPE65, WNT2B, VSX2, ABCA4, BMP4, OTX2, TYR, RDH8, SIX3, DDX39A, SHISA2, SHH, TBX2, MNX1,
FAM161A, PALMD, FGF8, LRAT, NR2E1, NARF, BMP7, BBS5, CRYGS, SLC24A5, GLI3, ALDH1A3, HERPUD1, GINS4, CERKL, NOG, MAB21L1, ATOH7, MSX1, SLC46A1, SMOC1, FZD1, ERF, RGR, LIN7C,
DGKQ, TYRP1, MBNL2, KIAA0586, TFAP2A, FGF1, ALDH7A1, RNF2, OTX1, RDH10, RLBP1, MAF, LARGE2, TFR2, GABBR1, WNT7B, SERP1, PITX3, NUMBL, CDK2AP1, FOXE3, BCOR, BEST1, PARD3, CRYAA,
MNDA, WNT9A, SOX3, LHX5, MFRP, MEIS2, GDF5, SOX13, COL9A1, WNT16, P2RY1, DDX19B, PAX3, ALDH1A1, PID1, SAG, ELOVL4, HPS1, FOXG1, RBFOX1, RTKN, ISL1, VLDLR, FGFR1, TNFRSF19,
MAX, SLC7A4, CYP1B1, RCVRN, IL18RAP, EIF4G2, AXIN2, WNT3A, RND1, WNT8B, NOTCH1, DGKA, PITX2, TBXAS1, FZD5, BFSP2, GLI2, SFRP1, SCN3A, CRB1, ARSA, DKK2, NDP, CBLN1, PTCH2,
SMO, EFNB2, NOTCH2NLA, MSX2, NOTCH2, LHX1, GAS1, SOX10, MBNL1, TSPO, WNT6, FGFR2, WNT5A, SDHAF2, SOX11, CDH6, CHAT, CHD7, DPP7, CA10, SCN8A, LIM2, DLX1, SIX4, USH2A,
CDON, DCT, ARHGAP35, RET, FOXC1, ARSB, CDH2, PCNA, HFE, SH3BP5, MIP, DNTT, HJV, PRB3, ALDH1A2, NEUROD1, SETD1A, XPNPEP1, SEMA3F, STX8, NTRK1, MYO7A, FN1, ASPH, WNT10A,
NEUROG2, MYOC, MLLT1, SOX1, CAST, GLI1, NAA50, GLB1, TRAF1, NAT2, ADA, GREM2, NRP2, NCOA2, CXCL14, REST, GNRH2, E2F4, PDC
